AGAT deficiency
Homo sapiens, GenCC gene-disease validity submissions

Identifier: MONDO:0012996

Genes (1):
- GATM (glycine amidinotransferase): moderate (autosomal recessive, Ambry Genetics); definitive (autosomal recessive, ClinGen) PMID:8473283 PMID:11555793; strong (autosomal recessive, Labcorp Genetics (formerly Invitae)) PMID:11555793; supportive (autosomal recessive, Orphanet) PMID:20301745; 3 more
